MAFK (MAF bZIP transcription factor K)
Homo sapiens, ChEA3 tissue library, lymphatic

Content: genes co-expressed with the factor in samples of this tissue

Co-expressed genes (300):
RP11-704M14.2, RP11-290P14.2, ITPKA, ARL14, MTND4P20, HSF4, DIP2C-AS1, RASD1, ANO8, CLDN9, SLC26A9, CYP2C9, FST, GRB14, TCN1, MYRF, SLC6A3, FBXL21P, IGFALS, AC112229.1, INHA, NAT2, TMEM184A, FOXQ1, HHATL,
GHRHR, CYP2C8, UCN, AKR7L, KCNJ16, GARIN1A, KNDC1, SLC25A18, RP11-5A19.5, BDKRB1, SLC12A7, CYP2AB1P, CTD-2108O9.4, NOXA1, IRX3, CALML6, NOL3, SOX21, CFAP144P1, DRC8, CREB3L1, TM4SF4, FTH1P19, GPT2, OAT,
RP11-400G3.5, ANKRD24, RAB40C, HSD17B3, EPS8L3, DNAAF1, WFIKKN1, NRBP2, PIERCE1, LRRC26, POU5F1, IDUA, CDH17, ANKRD53, SLC7A2, ONECUT3, MATN4, CDA, F10, AKR7A3, CACNA1H, GRAMD4, ARSL, SDCBP2, OPN3,
CA9, UGT1A10, AC007881.4, SHC2, SNORC, DECR2, DPM3, SLC17A9, GNPTG, QTRT1, ZDHHC11, HSD17B2, DACT2, PRSS50, MOGAT1, S100P, DRC4, CTD-3030D20.1, MUC5B, ACSS3, PAEP, KIFC3, ASPHD1, SPIRE2, KYAT1,
NME4, RP11-1223D19.6, MUC5AC, MATCAP1, VPS9D1, RP5-966M1.6, CATSPERB, INSL4, TFF1, VXN, MUC13, PRLH, PAK3, RP11-70K10.2, EME2, ADSS1, CEBPB, PIGQ, ERLN, DOK4, MTND4P19, UBALD1, PRKACA, CA5A, CHST8,
RP11-456N14.6, PRR22, MICALL2, UNC5D, GCKR, AC018638.1, MT1P1, CCNO, MCRIP2, SCX, GS1-21A4.2, NGEF, CTB-96E2.2, HPN, CRYBB2, CRACR2B, KRT7, ATP1B1, MROH6, KAAG1, ZNF703, OR10J6P, SMUG1P1, MT1X, TGFBR3L,
NPY6RP, AC013268.3, BTBD16, MTMR9LP, SHROOM1, LAD1, ACTMAP, KRTCAP2, TNFRSF12A, MSRB1, NPIPA7, ENOSF1, NKX2-8, RP13-347D8.1, GTPBP3, LYPD1, NPAS2, RIDA, ANGPTL4, NAGS, DEFB1, PCSK4, CAMSAP3, SALL1, LCAT,
GUCA2B, FAM20C, ENTPD8, ABCC2, MMP15, ELFN1, TPSG1, RAB17, AC145212.1, STX10, ATP5F1D, IER5L, RP3-431P23.2, AGT, AC018641.7, HAL, ECI1, GLI4, ADAMTS10, TPPP, TSNAXIP1, CRCP, PAM16, TCIM, ABHD8,
SLC16A14, PILRB, RP11-278L15.6, ERFE, ANKS3, DVL1, TMEM150A, ZNF579, POR, COX5BP2, RP11-618I10.2, DNER, CPS1, BCL3, CHRD, LOC102724560, DHX34, HHIPL2, SLC25A23, USH1C, AC145212.2, ZC3H12A, DCDC2, DIO2, FCHO1,
ABCC6, CYP2C18, KIFC2, PPARGC1A, PDGFA, TACC2, GREM2, ABCC6P1, TMEM151A, SDS, ATOH7, ITIH4, RP11-132A1.6, AKR1C2, CYP4F12, C10orf90, RP13-644M16.3, GCH1, SERHL2, MST1L, RTL8A, MST1, CYTH2, SPOUT1, IFT43,
FASN, UGT1A8, SOHLH2, AASS, MZF1, ASL, RP11-321C24.4, SMOC1, MLXIPL, CITED4, FAM229A, DGCR6, GARIN1B, REEP6, KLHL29, MRPL42P4, PCK1, GPR153, PCDHGC3, HGD, RP11-375N15.1, TPSP2, FAM90A25P, ANTKMT, MTCO1P39,
RNF151, MOCOS, ADAMTSL5, TRPV1, ADHFE1, CAPN15, LPIN3, FBXL8, CTC-575D19.1, FOXJ1, ASGR2, ABCC3, ZNF598, CEACAM19, SLC47A1P1, H6PD, HSBP1L1, F5, MRPL41, GTF2IRD1, ANKRD13C-DT, UGT2A3, CLDN1, VSIG1, A1CF
